gga-miR-1689-3p
Gallus gallus, miRDB v6.0

Method: targets predicted by MirTarget, scored from 50 to 100; a score above 80 is most likely real

Predicted targets, score 80 to 90 (6):
- TNFRSF18 (TNF receptor superfamily member 18)
- NMT1 (N-myristoyltransferase 1)
- KDR (kinase insert domain receptor)
- CAPN13 (calpain 13)
- LOC107053163 (uncharacterized LOC107053163)
- LOC101748065 (myosin-5-like)

Transcript models since retired from RefSeq, score 80 or more (1):
XM_015285062
